# basal cell carcinoma pathway

Organism: Rattus norvegicus
Source: Rat Genome Database Pathway Ontology annotations
Evidence codes: IEA electronic annotation

Basal cell carcinoma is the most common form of skin cancer that is mostly sporadic. Hedgehog signaling pathway via sonic hedgehog appears to be constitutively active. Mutations in Tp53 are also frequent.

Genes annotated directly: IEA from KEGG (51):
Fzd2 Fzd3 Fzd5 Tcf7 Hhip Fzd8 Wnt11 Dvl3 Apc Gli2 Fzd9 Smo Wnt9b Fzd1 Gli3 Axin2 Wnt2b Tcf3 Axin1 Wnt5b Ptch1 Wnt2 Wnt10a Wnt7b Wnt6
Wnt8a Fzd4 Wnt9a Shh Wnt1 Fzd6 Gsk3b Wnt16 Dvl1 Wnt8b Gli1 Bmp4 Wnt10b Wnt5a Apc2 Wnt4 Bmp2 Sufu Tp53 Tcf7l2 Ctnnb1 Wnt7a Wnt3 Lef1 Wnt3a
Stk36

Identifier: PW:0001020
Parent terms: is a skin cancer pathway
